hsa-miR-4674
Homo sapiens, Harmonizome dataset TargetScan Predicted Conserved microRNA Targets

Link: http://www.targetscan.org/cgi-bin/targetscan/vert_70/targetscan.cgi?mirg=hsa-miR-4674
Set type: microRNA
Association: target gene-microRNA associations predicted using conserved miRNA seed sequences
Measurement: association by computational motif search

Genes (156):
GGA1, COA3, PTPRM, CNOT6, RNF11, NLK, ANKRD6, ZNF687, HOXC13, HSD11B2, ANGPTL6, BCL2L2, CABP7, PTGFRN, MYH10, IQSEC2, SV2B, TFDP2, AHCYL1, ADGRL2, CUL5, FGD6, PRRT2, HNRNPUL2, MORF4L1,
PARD6B, PLXNA4, HNRNPA2B1, USP24, UBE2D2, CCDC88A, KIF21B, SLC12A5, TSPAN3, B4GALNT1, NGEF, UPF2, EDEM3, SIGMAR1, TRMT5, NF2, OPRL1, SHISA6, DMBX1, AAK1, OXSR1, ZDHHC15, KPNA1, ZNF281, SNX1,
KPNA4, SDHC, FAM43B, EIF5, RBBP4, TMBIM1, C20orf203, FAT3, SASH1, NPTX1, TMEM106A, ZNF652, SBK1, ONECUT2, ACAN, CUX1, ASPNAT, RUSC2, MMP15, TGIF2, ALPK3, EIF4EBP2, ENPP1, FBXL16, NAV1,
FZD7, CMTM3, KCMF1, BAGE3, MLLT6, BAGE2, PIK3IP1, SZRD1, CEP85, NOL12, SCAMP5, CNIH2, KPNA6, RARG, TCF7, PLEKHA8, KIAA0930, CHD5, ZFHX2, MED29, WIZ, ACTR1A, GLG1, KLK10, ZFP90,
TAMALIN, MARCHF1, UNC5CL, UBTF, C1orf159, PLXNA2, ARSB, CLCN6, GREB1, UBOX5, FNIP1, DNAJB2, GARRE1, DCAF5, STON1, TMUB1, TNNI1, PSKH1, DPY19L1, RAP2C, QRICH2, STK40, SPCS3, DELE1, C1RL,
HEYL, CNOT6L, SOX12, LMX1B, ZBTB7B, RRP1B, ATXN7L3B, SMC1A, ANTXR1, DTX4, SLC8A2, SETBP1, USB1, SSPN, UBN2, NPTXR, DAAM2, SHISA9, SLC23A2, TIA1, BMF, CALU, FMNL3, NDST1, STX17,
GIPC3, PHF24, IFFO2, GATAD2B, TRIM67, KDM2A
